# MP_OLFACTORY_BULB_HYPOPLASIA

Organism: Mus musculus
Source: MSigDB 2026.2.Mm, Mammalian Phenotype Ontology

decrease in the number of normal cells in normal arrangement in the olfactory bulb, typically resulting in decreased size

Members (9):
Arb2a, Chd7, Chmp1a, Hesx1, Kifbp, Nosip, Sh2d3c, Tbr1, Wdr11

Exact source: MP:0010059
